Organism: Homo sapiens
Source: DisGeNET, all sources
Class: Disease or Syndrome

Score 0.3 or more (1):
CLCN5

Score below 0.1, mostly text-mined (9):
ACP3 REG3A ASAP2 MRPS30 PAPOLA PDAP1 TUSC2 ASAP1 MTPAP

Disease: X-linked recessive nephrolithiasis with renal failure
UMLS: C0403720
